Organism: Homo sapiens
Source: Harmonizome dataset Pathway Commons Protein-Protein Interactions
Set type: interacting protein
Association: protein-protein associations from low-throughput or high-throughput protein-protein interaction data
Measurement: association by data aggregation

Genes (8):
- NFIA (nuclear factor I A)
- NFIB (nuclear factor I B)
- NFIC (nuclear factor I C)
- NFIX (nuclear factor I X)
- POLR3C (RNA polymerase III subunit C)
- POLR3F (RNA polymerase III subunit F)
- SSB (small RNA binding exonuclease protection factor La)
- UBC (ubiquitin C)

Gene list: POLR3GL
polymerase (RNA) III (DNA directed) polypeptide G (32kD)-like.  (NCBI Entrez Gene Database, 84265)
Link: http://www.ncbi.nlm.nih.gov/gene/84265
